MEIKIN (Homo sapiens): relations recorded in curated interaction databases

MEIKIN interacts with ARL6IP5 (IntAct/BioGRID) [PMID 30021884]; CENPC (IntAct) [PMID 25533956]; KRT18 (IntAct/BioGRID) [PMID 30021884]; KRT6C (IntAct/BioGRID) [PMID 30021884]; KRT8 (IntAct/BioGRID) [PMID 30021884]; PLK1 (IntAct) [PMID 25533956]; RPL10A (IntAct/BioGRID) [PMID 30021884]; VIM (IntAct/BioGRID) [PMID 30021884].